glial cell differentiation (GO:0010001)
Mus musculus, miEAA, GO Annotations indirect mature

microRNAs (94):
- mmu-miR-344d-3p
- mmu-miR-466k
- mmu-miR-24-3p
- mmu-miR-223-3p
- mmu-miR-16-5p
- mmu-miR-324-3p
- mmu-miR-340-5p
- mmu-miR-1892
- mmu-miR-3572-3p
- mmu-miR-3065-5p
- mmu-miR-146a-5p
- mmu-miR-362-5p
- mmu-miR-143-3p
- mmu-miR-5120
- mmu-miR-466i-5p
- mmu-miR-410-3p
- mmu-miR-758-3p
- mmu-miR-669b-5p
- mmu-miR-804
- mmu-miR-485-5p
- mmu-miR-690
- mmu-miR-1962
- mmu-miR-185-5p
- mmu-miR-466d-5p
- mmu-miR-200c-3p
- mmu-miR-434-3p
- mmu-miR-292a-5p
- mmu-miR-290a-5p
- mmu-miR-30e-5p
- mmu-miR-29b-3p
- mmu-miR-743a-3p
- mmu-miR-1195
- mmu-miR-146a-3p
- mmu-miR-337-3p
- mmu-miR-3074-2-3p
- mmu-miR-542-3p
- mmu-miR-1948-3p
- mmu-miR-18a-5p
- mmu-miR-3470a
- mmu-miR-380-3p
- mmu-miR-7b-5p
- mmu-miR-214-3p
- mmu-miR-205-5p
- mmu-miR-546
- mmu-miR-346-3p
- mmu-miR-3090-5p
- mmu-miR-598-3p
- mmu-miR-203-5p
- mmu-miR-26a-5p
- mmu-miR-466i-3p
- mmu-miR-495-3p
- mmu-miR-680
- mmu-miR-3100-3p
- mmu-miR-504-5p
- mmu-miR-706
- mmu-miR-29a-3p
- mmu-miR-339-5p
- mmu-miR-879-5p
- mmu-miR-10a-5p
- mmu-miR-9-5p
- mmu-miR-10b-5p
- mmu-miR-136-5p
- mmu-miR-146b-5p
- mmu-miR-362-3p
- mmu-miR-34c-5p
- mmu-miR-297a-5p
- mmu-miR-1192
- mmu-miR-17-5p
- mmu-miR-466l-3p
- mmu-miR-3079-5p
- mmu-miR-3089-5p
- mmu-miR-761
- mmu-miR-34a-5p
- mmu-miR-1a-3p
- mmu-miR-139-5p
- mmu-miR-743b-3p
- mmu-miR-712-5p
- mmu-miR-760-3p
- mmu-miR-34a-3p
- mmu-miR-129-5p
- mmu-miR-590-3p
- mmu-miR-344g-3p
- mmu-miR-344e-3p
- mmu-miR-665-3p
- mmu-miR-450b-5p
- mmu-miR-329-3p
- mmu-miR-452-3p
- mmu-miR-15a-5p
- mmu-miR-3970
- mmu-miR-5101
- mmu-miR-494-3p
- mmu-miR-133a-3p
- mmu-miR-466l-5p
- mmu-miR-335-3p
